Compound: EFEGATRAN
Species: Homo sapiens
Database: Probes & Drugs

Targets (5):
- F10 (coagulation factor X): biochemical pActivity 6.6
- F2 (coagulation factor II, thrombin): inhibitor; biochemical pActivity 7.75
- PLAT (plasminogen activator, tissue type): biochemical pActivity 6.07
- PLG (plasminogen): biochemical pActivity 6.64
- PRSS1 (serine protease 1): biochemical pActivity 8.1
